# H3K36me3_Fetal Lung

Organism: Homo sapiens
Source: Harmonizome dataset Roadmap Epigenomics Histone Modification Site Profiles
Set type: histone modification site profile
Association: gene-histone modification site profile associations by modification of histone near gene in cell or tissue
Measurement: histone DNA-binding by ChIP-seq

Genes (289):
ACD, ACY1, ADGRG6, AGER, AGGF1, ALG5, ALKBH8, ANKRD49, AP4B1, APC, ARRDC1-AS1, ATG2B, ATG4C, ATR, BABAM2, C11orf96, CAND1, CAPNS2, CBX3, CCDC142, CDC26, CDK19, CDR1, CEP152, CERS5,
CETN2, CETN3, CFAP119, CFAP298, CFAP418, CHML, CHMP2B, CLASP1, CNOT6L, COPZ1, COQ4, COX18, COX7A2L, CTNS, CTTNBP2NL, CWC22, CWF19L1, CYB561D1, CYP51A1, DBIL5P2, DCAF6, DCAKD, DCLRE1B, DDX50, DECR1,
DHRS4-AS1, DMXL1, DNAAF11, DND1, DPH7, DYRK1A, EHMT1, EMC2, EMC7, EPC2, ERBIN, ERGIC2, ETNK1, EXOC2, FAM174A, FARSB, FBXO30, FERRY3, FGD6, FKBP2, FKBP3, FKSG29, FLJ45513, FOXF1, FRG1BP,
FRYL, GCC1, GDI1, GLI2, GLRX5, GMIP, GNAI3, GNAQ, GOLGB1, GPAA1, GTF2A1, GTPBP8, H4C8, HIPK1, HMCES, HNRNPA2B1, HOXB5, HP1BP3, HSP90AB4P, IFT74, INTS13, IPO8, ITPRIP, ITSN1, JTB,
KDM6B, KHK, KIF20B, KPNA5, KRR1, KRT10-AS1, LAG3, LCOR, LDAH, LIPT2, LOC100289361, LOC100505715, LOC100506469, LOC728024, LOXL3, LTA4H, MAGI3, MAN2A1, MAP3K7, MCRS1, MGAT2, MIR1262, MIR130A, MIR181B2, MIR21,
MIR214, MIR23AHG, MIR24-2, MIR26B, MIR27A, MIR302A, MIR302B, MIR302C, MIR302D, MIR3117, MIR3120, MIR3121, MIR3132, MIR3194, MIR367, MIR3714, MIR381, MIR423, MIR4517, MIR4653, MIR4709, MIR4777, MIR548D1, MIR641, MIR643,
MIR744, MMAA, MORN5, MYO9A, NAA60, NDUFA6, NDUFA8, NDUFA9, NDUFB11, NDUFB3, NDUFS4, NMT1, NR2F2, NSDHL, NSRP1, NUBPL, NUP153, NUP42, OGG1, PAAF1, PAN3, PARD6A, PDE7A, PEG10, PEX13,
PGBD4, PHF23, PI4K2B, PLA2G4B, PPIG, PPM1B, PPP1CB, PPP3CB, PRKACB, PRPF4, PSMA5, PSMB1, PSPC1, PTPRM, RAD51AP1, RAD54L2, RAF1, RBKS, RBM10, RBSN, ROCK1P1, RPA4, RPIA, RWDD1, SCAF11,
SCAPER, SDHC, SDHD, SEC23A, SEMA3D, SETD2, SGCE, SHPK, SIPA1L1, SLC10A7, SLC25A2, SLC25A46, SLC35A1, SLC4A1AP, SLC50A1, SLC67A2, SMARCC1, SMCHD1, SMIM12, SNORA11B, SNORA33, SNORA53, SNORA55, SNORA56, SNORA5A,
SNORA5C, SNORA70, SNORA70G, SNORA72, SNORD105B, SNORD113-2, SNORD113-6, SNORD114-27, SNORD11B, SNORD124, SNORD15B, SNORD29, SNORD30, SNORD31, SNORD66, SNORD7, SNORD87, SNORD88A, SNX13, SNX2, SPECC1L, SPRED1, SS18, ST7-AS2, STARD7,
SUCLA2, SUCO, SUPT7L, TASP1, TBC1D23, TMEM106B, TMEM11, TMEM147, TMEM168, TMEM260, TMPO, TRAF3IP2-AS1, TRUB2, TSG101, TSHZ1, TTC31, TXN, U2SURP, UBL4A, UBLCP1, UBN2, USO1, USP15, USP48, USPL1,
UVRAG, VEZT, VPS33B, WARS2, WTAP, YAE1, ZNF165, ZNF23, ZNF398, ZNF425, ZNF597, ZNF79, ZSCAN12P1, ZZZ3
